# positive regulation of glycolytic process

Organism: Candida tropicalis MYA-3404
Source: Gene Ontology annotations
Aspect: biological process
Evidence codes: IEA electronic annotation

Any process that activates or increases the frequency, rate or extent of glycolysis.

Genes annotated directly (2):
- TYE7 (regulatory transcription factor TYE7): acts upstream of or within, IEA
- GAL4 (galactose-responsive transcription factor): acts upstream of or within, IEA

Identifier: GO:0045821
Synonyms: up regulation of glycolysis; up-regulation of glycolysis; upregulation of glycolysis
Parent terms: is a regulation of glycolytic process; is a positive regulation of purine nucleotide catabolic process; is a positive regulation of carbohydrate metabolic process; is a positive regulation of ATP metabolic process
Regulates: positively regulates glycolytic process
